# GMP metabolic process (GO:0046037)

Organism: Homo sapiens
Source: miEAA, GO Annotations indirect mature

microRNAs (61):
hsa-miR-124-3p, hsa-miR-7856-5p, hsa-miR-6514-3p, hsa-miR-4279, hsa-miR-23a-5p, hsa-miR-4324, hsa-miR-6811-3p, hsa-miR-6504-3p, hsa-miR-6843-3p, hsa-miR-550a-5p, hsa-miR-660-3p, hsa-miR-4421, hsa-miR-6746-3p, hsa-miR-6869-5p, hsa-miR-4537, hsa-miR-3176, hsa-miR-4438, hsa-miR-1914-5p, hsa-miR-3934-5p, hsa-miR-3148, hsa-miR-125a-3p, hsa-miR-6791-3p, hsa-miR-7151-3p, hsa-miR-6848-3p, hsa-miR-6894-3p,
hsa-miR-764, hsa-miR-6506-5p, hsa-miR-4485-5p, hsa-miR-6752-3p, hsa-miR-4722-3p, hsa-miR-375-3p, hsa-miR-21-5p, hsa-miR-6727-3p, hsa-miR-34a-5p, hsa-miR-544b, hsa-miR-651-3p, hsa-miR-3922-3p, hsa-miR-214-5p, hsa-miR-4477b, hsa-miR-5699-3p, hsa-miR-5089-5p, hsa-miR-6747-3p, hsa-miR-498-5p, hsa-miR-98-5p, hsa-miR-661, hsa-miR-23b-5p, hsa-miR-619-5p, hsa-miR-4454, hsa-miR-550b-2-5p, hsa-miR-3663-5p,
hsa-miR-193b-3p, hsa-miR-1271-3p, hsa-miR-6131, hsa-miR-1976, hsa-miR-550a-3-5p, hsa-miR-6889-3p, hsa-miR-3116, hsa-miR-5571-5p, hsa-miR-6729-3p, hsa-miR-1200, hsa-miR-6829-3p
